# ZNF181 (zinc finger protein 181)

Organism: Homo sapiens
Source: ChEA3 tissue library, liver
Content: genes co-expressed with the factor in samples of this tissue

Co-expressed genes (300):
SMIM14 DNAJC25 DCUN1D4 ACADM ETFRF1 CFHR2 TAPT1 CYP2C8 ATPAF1 CYP39A1 SDHD HIBCH MMUT BCKDHB CBR4 RIDA DEPDC7 PI4K2B BCHE GLYAT PRRG4 TMEM192 RMDN2 FBXO3 PON3
ZNF684 GAS2 CLPX SEPSECS KMO ABHD18 CYP2C9 PON1 ISOC1 CDO1 ABCG2 GBA3 THNSL1 PANK1 MBLAC2 SPRYD4 NAT2 PHYH FYB2 MCEE ECHDC1 ATF7IP2 TDO2 NADK2 HSP90B2P
ACBD5 SCP2 TRMT10A TCAIM TTPA CTSO TMEM220 TUBE1 CLYBL AGBL2 KLKB1 CHPT1 CYB5A DBT SFXN1 DMRTA1 HMGB1P27 TMT1A ANKRD46 SLC2A2 NAT1 HADHB KLHDC2 ACAA2 SLCO1B1
ALDH8A1 PDSS2 GIPC2 TPMT ADH1B AP1AR ECI2 MTERF2 AADAC AGMO ARG1 SLC38A4 UGP2 ADHFE1 AK3 HMGCL ADH4 NHLRC3 TEX30 ETFBKMT HSD17B6 OTC HOOK1 HAO1 ADK
NIPAL1 SERPINC1 CYP2J2 ADH6 HADH SAR1B TSPAN12 ACADL SLC35A3 BHMT2 PUS10 SMIM19 NUDCD2 HNMT SLCO1A2 ACOT12 SLC25A46 GYS2 SRD5A2 FBXW11P1 ADI1 BDH2 SELENOP FMO4 NAPEPLD
PLPBP CLK4 CAT AKR1C4 GBP7 MICU3 EHHADH F13B IKZF5 BBOX1 CRLS1 RNF170 DMGDH SLCO1B3 RUNDC3B AADAT PBLD HSDL2 GRAMD1C GLYATL1 MTARC2 ADH1A PPID QDPR ARL14EP
HIBADH LRRC28 PIGV MFSD8 CROT RGN NIT2 ZFP1 NUDT12 CYP4V2 CYP3A43 ETNPPL SLC10A1 UPB1 SLC25A20 SLC25A13 C11orf71 RANBP3L HSD11B1 ALDH2 CEPT1 AKR1D1 HRG IMPA1 CYP2C19
OCIAD1 ZNF385B GHR ECM2 NAAA BKGD ACSM3 HSD17B13 A1CF XYLB AZGP1 PCMTD2 PIPOX ABCA8 PUS3 RAB33B KRCC1 CDADC1 ACOX1 PEX13 SLC41A2 AIG1 LIN7C CYP2A7 GATM
CNIH1 BAAT ST3GAL6 ALDH9A1 TRMT1L MRPL32 MTTP DCDC1 NT5DC1 CNGA1 CCDC28A FGG SLC22A25 RP11-740C1.2 CDC37L1 NDUFAF1 SULT2A1 C8B PLSCR4 DNAJC28 IDNK SCML1 MBL2 APOF FAM8A1
ACAT1 HGD ACADSB DECR1 PAIP2B CPEB3 DAO ALDH6A1 CDNF NR1H4 LIN7A ANGPTL3 HS3ST3B1 LARP4 N4BP2L1 ESD COX11 PAH METTL14 TIGD2 CYP4F3 HMGCS2 CEP43 SLC46A3 EPHX2
TGDS MMADHC TM2D3 FMO3 ENPEP HSD17B4 RDH16 NATP FAM76B RP11-959F10.6 MTHFS GLS2 SPP2 SORD NDFIP1 EPB41L4B EBAG9 TTC19 GSTA1 CIAO2A FOLH1 NMRK1 AFM AGXT2 BHMT
CMBL ZNF680 SMPDL3A IPMK FETUB RP11-125O5.2 USP30 CYP4F2 GPN3 SUCLG2 DNAJC19 SC5D IFT88 ABCA6 ANKS4B CHN2 SLC27A2 BPHL CD302 OMA1 EPM2A ASPA PTGR2 FOLH1B GSTA7P
